Gene class: Ectodermal dysplasia
Species: Homo sapiens
Database: Human Protein Atlas

Genes (60):
NECTIN1 HOXC13 TP63 EDAR IKBKG DPH2 CRIPT KRT14 CDH3 UBA2 NFKBIA KRT16 NECTIN4 FGFR2 MSX1 KRT17 RECQL4 FOSL2 PKP1 GRHL2 SMARCAD1 KRT85 KREMEN1 EVC2 IFT43
FGF10 PRKD1 TSPEAR DNA2 IFT122 RIPK4 CST6 EDA GJB2 KRAS BRAF COL11A1 KRT6B CDH1 RHOA CTNND1 EDARADD BMS1 DPH1 MAP2K1 TWIST2 EVC PPP1R13L CYP26C1 GJB6
WDR19 FGFR3 WDR35 KRT6A KRT74 NLRP1 ANAPC1 MAP2K2 KDF1 WNT10A
